# respiratory chain complex ii

Organism: Homo sapiens
Source: Harmonizome dataset COMPARTMENTS Text-mining Protein Localization Evidence Scores
Set type: cellular component
Association: protein-cellular component associations from automated text-mining of biomedical literature
Measurement: association by text-mining

A part of the respiratory chain, containing the four polypeptide subunits of succinate dehydrogenase, flavin-adenine dinucleotide and iron-sulfur. Catalyzes the oxidation of succinate by ubiquinone. Connects the TCA cycle with the respiratory chain. (Gene Ontology, GO_0045273)

Genes (61):
SDHB, SDHC, SDHA, SDHD, PDGFRA, UQCRC2, PGLS, MTG1, SDHAF2, SDHAF1, NDUFS3, COQ4, KIRREL3, LRCH4, ANO1, HMBS, YWHAZ, UBC, RPS27A, RPL30, MAX, RPS11, MIR210, KIT, UBB,
LHX2, GAPDH, MMD, RET, ACO2, HSD17B10, LHFPL5, KIRREL1, ATP5PO, FBLN5, ACAA2, FXN, FTO, HPRT1, ISCU, B2M, GALK1, HIF1A, NF1, FH, ACTB, CS, ACSS2, ACTG1, MPV17,
ACAA1, EIF4G2, CELSR3, RASSF1, SAMHD1, ACLY, IGF1, RPS3, VHL, CARTPT, SOD2
